Organism: Schizosaccharomyces pombe
Source: Gene Ontology annotations
Aspect: molecular function
Evidence codes: IBA biological aspect of ancestor; IEA electronic annotation; IMP mutant phenotype; ISS sequence or structural similarity

Genes annotated directly (1):
- trm8: enables, IMP (has input SO:0000268) PMID:32841241; IMP (has input SO:0000272) PMID:32841241; IEA; ISS; 1 more

GO term: tRNA (guanine(46)-N7)-methyltransferase activity
Catalysis of the reaction: guanosine46 in tRNA + S-adenosyl-L-methionine = N7-methylguanosine46 in tRNA + S-adenosyl-L-homocysteine.
Identifier: GO:0008176
Synonyms: tRNA (guanine(46)-N7-)-methyltransferase activity; tRNA (guanosine(46)-N(7))-methyltransferase activity; tRNA (guanosine(46)-N7)-methyltransferase activity; tRNA (guanosine(46)-N7-)-methyltransferase activity
Parent terms: is a tRNA (guanine) methyltransferase activity
